prosthetic group metabolic process
Homo sapiens, Harmonizome dataset GO Biological Process Annotations 2015

The chemical reactions and pathways involving a prosthetic group, the non-amino acid portion of certain protein molecules. Prosthetic groups may be inorganic or organic and are usually required for the biological activity of the protein. (Gene Ontology, GO_0051189)

Link: http://amigo.geneontology.org/amigo/term/GO:0051189
Set type: biological process

Genes (7):
- MOCS2 (molybdenum cofactor synthesis 2)
- MOCS3 (molybdenum cofactor synthesis 3)
- GPHN (gephyrin)
- FLAD1 (flavin adenine dinucleotide synthetase 1)
- NFS1 (NFS1 cysteine desulfurase)
- MOCOS (molybdenum cofactor sulfurase)
- MOCS1 (molybdenum cofactor synthesis 1)
